Set: hyperpolarization
Species: Homo sapiens
Database: Harmonizome dataset GeneRIF Biological Term Annotations
Set type: biological term
Association: gene-biological term associations from literature-supported statements describing functions of genes
Measurement: association by literature curation

Genes (19):
- ADRB3 (adrenoceptor beta 3)
- ALOX15 (arachidonate 15-lipoxygenase)
- CACNA1C (calcium voltage-gated channel subunit alpha1 C)
- CFTR (CF transmembrane conductance regulator)
- HCN1 (hyperpolarization activated cyclic nucleotide gated potassium channel 1)
- IL10 (interleukin 10)
- KCNJ2 (potassium inwardly rectifying channel subfamily J member 2)
- KCNN3 (potassium calcium-activated channel subfamily N member 3)
- MAPK14 (mitogen-activated protein kinase 14)
- MEF2A (myocyte enhancer factor 2A)
- MEF2B (myocyte enhancer factor 2B)
- MEF2C (myocyte enhancer factor 2C)
- MT-ATP6 (mitochondrially encoded ATP synthase 6)
- MYOG (myogenin)
- NEWENTRY
- P2RY2 (purinergic receptor P2Y2)
- RAPGEF3 (Rap guanine nucleotide exchange factor 3)
- RAPGEF4 (Rap guanine nucleotide exchange factor 4)
- SCN9A (sodium voltage-gated channel alpha subunit 9)
